Phenotype: growth auxotrophic for thiamine
Species: Schizosaccharomyces pombe
Database: PomBase single-locus phenotype annotations
Description: Auxotrophy in which a cell is unable to synthesize thiamine, and therefore requires thiamine in the medium for vegetative cell growth.
Identifier: FYPO:0001907
Synonyms: growth auxotrophic for thiamin; growth auxotrophic for thiamine during vegetative growth; growth auxotrophic for vitamin B1; thiamine auxotrophy
Parent terms: is a auxotrophy

Genes whose perturbation gives this phenotype (4):
- thi2 (thiamine thiazole synthase): nmt2- (unknown, Not assayed or wild type, cell growth assay) PMID:7992507; thi2-29 (unknown, Not assayed or wild type, Enzyme assay data) PMID:1868574
- nmt1 (4-amino-5-hydroxymethyl-2-methylpyrimidine phosphate synthase Nmt1): nmt1::ura4 (disruption, Not assayed or wild type, cell growth assay) PMID:2358444; thi3-1 (unknown, Not assayed or wild type, Enzyme assay data) PMID:1868574
- thi1 (DNA-binding transcription factor Thi1): thi1-1 (unknown, Not assayed or wild type, cell growth assay) PMID:12653111
- thi4 (bifunctional thiamine-phosphate dipyrophosphorylase/hydroxyethylthiazole kinase): thi4-4 (unknown, Not assayed or wild type, cell growth assay) PMID:7961415
